# mitotic spindle assembly

Organism: Mus musculus
Source: miEAA, miRPathDB GO Biological process mature

microRNAs (2):
mmu-miR-1932, mmu-miR-450a-5p
